# Mesenchymal stromal cell, Liver

Organism: Homo sapiens
Source: CellMarker 2.0
Tissue: Liver
Condition: normal

Marker genes (1):
- NGFR (nerve growth factor receptor): reported as CD271; experiment (PMID 24831840)

Cell Ontology: CL:0000134
Papers: TEMPORARY REMOVAL: CD271 identifies functional human hepatic stellate cells, which localize in peri-sinusoidal and portal areas in liver after partial hepatectomy. Cytotherapy 2014 (PMID 24831840)
